Organism: Caenorhabditis elegans
Source: WormBase anatomy annotations

Genes expressed here (1):
- unc-45 (UNC-45/Cro1/She4 central domain-containing protein): WBPaper00003891

Structure: posterior inner longitudinal muscle left
Posterior inner longitudinal male muscle
Identifier: WBbt:0003789
Parent terms: is a inner longitudinal muscle
